# positive regulation of mitochondrion organization

Organism: Homo sapiens
Source: miEAA, miRPathDB GO Biological process mature

microRNAs (27):
- hsa-miR-125a-5p
- hsa-miR-125b-1-3p
- hsa-miR-125b-5p
- hsa-miR-128-3p
- hsa-miR-148a-3p
- hsa-miR-16-2-3p
- hsa-miR-17-5p
- hsa-miR-193a-3p
- hsa-miR-195-3p
- hsa-miR-199a-5p
- hsa-miR-200b-3p
- hsa-miR-200c-3p
- hsa-miR-203a-3p
- hsa-miR-21-5p
- hsa-miR-214-3p
- hsa-miR-27a-3p
- hsa-miR-29a-3p
- hsa-miR-29b-3p
- hsa-miR-29c-3p
- hsa-miR-33b-5p
- hsa-miR-34a-5p
- hsa-miR-429
- hsa-miR-451a
- hsa-miR-493-3p
- hsa-miR-6806-5p
- hsa-miR-9-3p
- hsa-miR-9-5p
